Central Nervous System
Mus musculus, miEAA, miRWalk Organs mature

microRNAs (10):
- mmu-miR-124-3p
- mmu-miR-134-5p
- mmu-miR-137-3p
- mmu-miR-137-5p
- mmu-miR-155-5p
- mmu-miR-23a-3p
- mmu-miR-23b-3p
- mmu-miR-298-5p
- mmu-miR-351-5p
- mmu-miR-9-5p
